Gene set: HCC15 LUNG
Species: Homo sapiens
Database: Enrichr library Cancer Cell Line Encyclopedia
Set type: genes highly expressed in a cancer cell line relative to other lines
Resource: https://portals.broadinstitute.org/ccle/home

Genes (99):
SLC16A6, PTPMT1, FSTL4, CST4, SNPH, CYP24A1, FRZB, CYP2S1, LOC100506731, WIF1, LOC644135, LOC100507108, CYP39A1, TUBAL3, ACTRT2, PLA2G1B, COL4A6, CHIT1, CALHM5, LOC284276, ADAMTS14, NR0B1, SLC2A12, KIF9-AS1, PGLYRP1,
PSMC3, CD14, EVA1C, SEMA3F, URB1, RAET1E, TMEM222, UBE2U, SLX4, ENO3, LOC100506195, KCNJ6, MGAT5, SOX30, LGR6, PON3, LOC100505774, FGF19, TNS2, GIP, CMKLR1, COL4A5, CDK17, NYAP2, BEAN1,
PDE8B, CST1, RAB10, TNFSF15, KRT81, OR2J3, BHMT2, PLEKHS1, MRAP, OR6B1, DNAAF6, DNM3, FIBCD1, TNS4, LINC00313, AZIN2, LOC100505878, XKRX, SCAMP4, INSRR, LINC00473, RHOV, CCDC68, PDK4, ADGRF3,
PDE4D, AMDHD1, KRT86, LOC100292680, CT83, SH3GL1P2, PDE3A, LINC00319, CLPS, PDE7B, PROKR2, TLR6, JAKMIP3, CLCA3P, SIK1, ALDH3A1, PRDM6, CYP4F11, PRSS36, PPP2R1B, LOC100130950, LATS1, KCNF1, CSF2RA
